microRNA set: Mtor
Species: Mus musculus
Database: miEAA, miRTarBase mature

microRNAs (5):
mmu-miR-99b-5p, mmu-miR-370-3p, mmu-miR-15a-5p, mmu-miR-188-5p, mmu-miR-666-3p
